# laminin-511 trimer

Organism: Homo sapiens
Source: Gene Ontology annotations
Aspect: cellular component
Evidence codes: IDA direct assay; IEA electronic annotation; IPI physical interaction; TAS traceable author statement

A laminin complex composed of alpha5, beta1 and gamma1 polypeptide chains.

Genes annotated directly (3):
- LAMA5 (laminin subunit alpha 5): part of, IDA PMID:10964500; TAS PMID:16236823; TAS PMID:21421915; IPI PMID:28879238; 1 more
- LAMB1 (laminin subunit beta 1): part of, IDA PMID:10964500; IDA PMID:16289578; TAS PMID:21421915; IPI PMID:28879238; 1 more
- LAMC1 (laminin subunit gamma 1): part of, TAS PMID:16236823; TAS PMID:21421915; IPI PMID:28879238; IEA

Identifier: GO:0043259
Synonyms: laminin-10 complex; laminin-511 complex
Parent terms: is a laminin trimer
